Organism: Macaca mulatta
Source: Gene Ontology annotations
Aspect: biological process
Evidence codes: IBA biological aspect of ancestor; IEA electronic annotation

Genes annotated directly (2):
- SLC5A5 (solute carrier family 5 member 5): involved in, IBA; IEA
- SLC5A6 (solute carrier family 5 member 6): involved in, IEA

GO term: iodide transmembrane transport
The process in which iodide is transported across a membrane.
Identifier: GO:1904200
Parent terms: is a iodide transport; is a monoatomic anion transmembrane transport
